Organism: Rattus norvegicus
Source: Alliance of Genome Resources disease annotations
Evidence codes: IEA electronic annotation

Associated genes (2):
- Psapl1 (prosaposin-like 1): implicated via orthology, IEA based on Sap-r (Dme)
- Psap (prosaposin): implicated via orthology, IEA based on PSAP (Hsa), Psap (Mmu), Sap-r (Dme)

Disease: combined saposin deficiency
A sphingolipidosis characterized by absence of expression of both isoforms of PSAP (SAP1 and SAP2) resulting in hepatosplenomegaly and severe neurological disease that has material basis in homozygous or compound heterozygous mutation in PSAP on 10q22.1.
Identifier: DOID:0111330
Synonyms: COMBINED PSAP DEFICIENCY; combined SAP deficiency; encephalopathy due to prosaposin deficiency; prosaposin deficiency; PSAPD; SPHINGOLIPID ACTIVATOR PROTEIN 1 DEFICIENCY
Parent terms: is a metachromatic leukodystrophy
